Organism: Xenopus tropicalis
Source: Gene Ontology annotations
Aspect: biological process
Evidence codes: IBA biological aspect of ancestor; IEA electronic annotation; ISS sequence or structural similarity

Genes annotated directly (4):
- cul1 (cullin 1): acts upstream of or within, IEA
- rbx1 (ring-box 1, E3 ubiquitin protein ligase): acts upstream of or within, IEA
- ube3a (ubiquitin protein ligase E3A (human papilloma virus E6-associated protein, Angelman syndrome)): acts upstream of or within, IEA
- znrf1 (zinc and ring finger 1, E3 ubiquitin protein ligase): acts upstream of or within, ISS | involved in, IBA

Genes annotated directly: acts upstream of or within, ISS (6):
anapc13 anapc15 anapc16 hace1 rnf146 spsb3

Genes annotated directly: involved in, IBA (9):
amfr, fbxo38, peli1, rnf8, ube2d1, ube2d4, ube2e1, ube2e3, znrf2

GO term: protein K48-linked ubiquitination
A protein ubiquitination process in which a polymer of ubiquitin, formed by linkages between lysine residues at position 48 of the ubiquitin monomers, is added to a protein. K48-linked ubiquitination targets the substrate protein for degradation.
Identifier: GO:0070936
Synonyms: protein K48-linked polyubiquitination
Parent terms: is a protein polyubiquitination
